Organism: Macaca mulatta
Source: Gene Ontology annotations
Aspect: biological process
Evidence codes: IEA electronic annotation

Genes annotated directly (3):
- CHRD (chordin): involved in, IEA
- FOXE1 (forkhead box E1): involved in, IEA
- EDNRB (endothelin receptor type B): involved in, IEA

GO term: chordate pharynx development
The process whose specific outcome is the progression of cordate pharynx over time, from its formation to the mature structure.
Identifier: GO:0160093
Parent terms: is a pharynx development
